Organism: Homo sapiens
Source: miEAA, miRTarBase mature

microRNAs (5):
hsa-let-7b-5p, hsa-miR-218-5p, hsa-miR-25-3p, hsa-miR-320a-3p, hsa-miR-324-3p

microRNA set: ARHGAP17
